# vitreous chamber

Organism: Mus musculus
Source: Alliance of Genome Resources curated wild-type expression
Aspect: anatomical structure

Genes expressed here (5):
- Mir34a (microRNA 34a): (TS21, RT-PCR) PMID:24401748
- Mir34b (microRNA 34b): (TS21, RT-PCR) PMID:24401748
- Mir221 (microRNA 221): (TS21, RT-PCR) PMID:24401748
- Mir34c (microRNA 34c): (TS21, RT-PCR) PMID:24401748
- Mir29a (microRNA 29a): (TS21, RT-PCR) PMID:24401748

Further genes annotated to more specific terms (17):
- Cdkn2a (cyclin dependent kinase inhibitor 2A)
- Palmd (palmdelphin)
- Gpsm2 (G-protein signalling modulator 2 (AGS3-like, C. elegans))
- Fbn1 (fibrillin 1)
- Lama1 (laminin, alpha 1)
- Lamb1 (laminin B1)
- Pdgfrb (platelet derived growth factor receptor, beta polypeptide)
- Tubb3 (tubulin, beta 3 class III)
- Itgb1 (integrin beta 1 (fibronectin receptor beta))
- Fbn2 (fibrillin 2)
- Itga4 (integrin alpha 4)
- Lamc1 (laminin, gamma 1)
- Vhl (von Hippel-Lindau tumor suppressor)
- Amelx (amelogenin, X-linked)
- Col2a1 (collagen, type II, alpha 1)
- Adgre1 (adhesion G protein-coupled receptor E1)
- Nid1 (nidogen 1)

Identifier: EMAPA:37805
Parent terms: is a eye chamber; part of eye posterior segment
Child terms with annotated genes: vitreous humour (17)
